cell position variability increased
Caenorhabditis elegans, WormBase phenotype annotations

One or more cells exhibit increases in the variability of cell position, compared to controls.

Identifier: WBPhenotype:0002581
Parent terms: is a cell position variability phenotype

Genes whose perturbation gives this phenotype (5):
- 21ur-15236 (ncRNA): (allele) WBPaper00056010
- 21ur-3608 (ncRNA): (allele) WBPaper00056010
- hmp-2 (Armadillo/beta-catenin-like repeat protein;Beta-catenin-like protein hmp-2): (allele) WBPaper00056010
- inx-2 (Innexin-2): (allele) WBPaper00056010
- jac-1 (Fibronectin type-III domain-containing protein;Juxtamembrane domain-associated catenin): (allele) WBPaper00056010
